# negative regulation of cerebellar granule cell precursor proliferation

Organism: Rattus norvegicus
Source: Gene Ontology annotations
Aspect: biological process
Evidence codes: IMP mutant phenotype; ISO sequence orthology

The process that stops, prevents or reduces the rate or extent of granule cell precursor proliferation.

Genes annotated directly (2):
- Cend1 (cell cycle exit and neuronal differentiation 1): acts upstream of or within, ISO
- Slc6a4 (solute carrier family 6 member 4): involved in, IMP PMID:18573488

Identifier: GO:0021941
Synonyms: down regulation of granule cell precursor proliferation; down-regulation of granule cell precursor proliferation; downregulation of granule cell precursor proliferation
Parent terms: is a regulation of cerebellar granule cell precursor proliferation; is a negative regulation of neural precursor cell proliferation
Regulates: negatively regulates cerebellar granule cell precursor proliferation
